protein binding (part 1 of 4)
Rattus norvegicus, Gene Ontology annotations

Binding to a protein.

Identifier: GO:0005515
Synonyms: protein amino acid binding
Parent terms: is a binding
Child terms with annotated genes: SNARE binding (90); opsonin binding (21); complement binding (28); farnesylated protein binding (1); G-protein alpha-subunit binding (43); fibronectin binding (37); p53 binding (74); opsin binding (5); dystroglycan binding (14); signaling receptor binding (1385); calmodulin binding (122); lamin binding (19); profilin binding (12); beta-catenin binding (108); cytoskeletal protein binding (988); transcription factor binding (652); Wnt-protein binding (30); growth factor binding (147); enzyme binding (2325); protein domain specific binding (786); cytokine binding (144); clathrin binding (50); cyclin binding (33); hemoglobin binding (12); GTP-dependent protein binding (26); beta-2-microglobulin binding (12); kininogen binding (4); heat shock protein binding (152); translation initiation factor binding (32); G-protein beta-subunit binding (25); G-protein gamma-subunit binding (3); haptoglobin binding (3); ubiquitin-like protein binding (108); copper-dependent protein binding (3); GTPase activating protein binding (24); apolipoprotein binding (19); very-low-density lipoprotein particle binding (5); inhibin binding (5); nodal binding (4); co-receptor binding (11); histone binding (173); identical protein binding (2394); X11-like protein binding (1); ATP-dependent protein binding (12); laminin binding (32); proteoglycan binding (41); angiostatin binding (4); phosphatidylinositol 3-kinase binding (43); insulin binding (5); insulin receptor substrate binding (15); transmembrane transporter binding (181); S100 protein binding (20); bone sialoprotein binding (1); alpha-catenin binding (12); gamma-catenin binding (11); dynein light chain binding (11); dynein heavy chain binding (14); dynein intermediate chain binding (36); TRAIL binding (3); SMAD binding (84)
Aspect: molecular function
Further genes annotated only to more specific terms: 6181
Evidence codes: IDA direct assay; IPI physical interaction; ISS sequence or structural similarity

Genes annotated directly (1079):
- A1cf: enables, IPI with Apobec1 PMID:10781591; IPI with UniProtKB:Q99PF5 PMID:10781591
- Abcb11: enables, IPI with Hax1 (occurs in apical plasma membrane) PMID:15159385; IPI with UniProtKB:P18484 PMID:22262466
- Abcb1a: enables, IPI with Hax1 PMID:15159385
- Abcb4: enables, IPI with Hax1 PMID:15159385
- Abcb7: enables, IPI with Cox4i1 PMID:31511561; IPI with Atp5f1a PMID:31511561
- Abcc2: enables, IPI with Nherf1 PMID:20404332
- Abcd1: enables, IPI with Abcd2 PMID:21209459; IPI with Abcd2 PMID:25043761; IPI with Abcd2 PMID:28258215
- Abcd2: enables, IPI with Abcd1 PMID:21209459; IPI with Abcd1 PMID:25043761; IPI with Abcd1 PMID:28258215
- Abhd5 (abhydrolase domain containing 5, lysophosphatidic acid acyltransferase): enables, IPI with Plin5 PMID:23408028
- Abi1: enables, IPI with Max PMID:17304222; IPI with Shank3 PMID:17304222
- Abr (ABR activator of RhoGEF and GTPase): enables, IPI with Dlg4 PMID:20962234
- Acaa1b: enables, IPI with UniProtKB:O00628 PMID:11931631
- Ace2: enables, IPI with UniProtKB:P59594 PMID:15791205; IPI with UniProtKB:P0DTC2 PMID:34018203
- Actb: enables, IPI with Wasf1 PMID:16530190; IPI with Spata31 PMID:16924657
- Actn1 (actinin, alpha 1): enables, IPI with Pdlim4 PMID:14729062; IPI with Ddn PMID:16464232; IPI with Dnm2 PMID:21210813; IPI with Pdlim1 PMID:22659164
- Actn4: enables, IPI with Slc2a4 PMID:16396496
- Adcy2 (adenylate cyclase 2): enables, IPI with UniProtKB:Q99996-4 PMID:18772391; IPI with UniProtKB:Q08499-2 PMID:20664520
- Adcy8: enables, IPI with UniProtKB:P24587, UniProtKB:P24588 PMID:20410303; IPI with UniProtKB:P24588 PMID:21771783; IPI with UniProtKB:Q13586 PMID:22494970; IPI with UniProtKB:Q96D31 PMID:22494970; 2 more
- Adm (adrenomedullin): enables, IPI with UniProtKB:O60895 PMID:9620797
- Adora1: enables, IPI with P2ry2 PMID:11390975
- Adora2a: enables, IPI with UniProtKB:Q9QZE7 PMID:16617164; IPI with Cnr1 PMID:17356572; IPI with Gas2l2 PMID:23994616; IPI with UniProtKB:Q5SSG4 PMID:23994616
- Adra2b: enables, IPI with UniProtKB:Q9UJY4 PMID:27901063; IPI with UniProtKB:Q9UJY5 PMID:27901063
- Adrb1 (adrenoceptor beta 1): enables, IPI with Magi3 PMID:16316992
- Adrb2: enables, IPI with Gria1 PMID:19942860; IPI with Dlg4 PMID:19942860; IPI with Prkar2a (occurs in prefrontal cortex) PMID:20395454; IPI with UniProtKB:P24587 (occurs in prefrontal cortex) PMID:20395454; 1 more
- Afdn: enables, IPI with UniProtKB:P26231 PMID:10974003; IPI with UniProtKB:Q8VC66 PMID:12446711; IPI with UniProtKB:Q16643 PMID:23750010; IPI with UniProtKB:Q3UIL6 (has input Plekha7) PMID:23990464
- Agap2: enables, IPI with Homer1 PMID:14528310; IPI with Unc5b (occurs in cell body; occurs in neuron projection) PMID:18469807; IPI with Dcc PMID:18469807; IPI with UniProtKB:Q8IZJ1 PMID:18469807; 2 more
- Ager (advanced glycosylation end product-specific receptor): enables, IPI with S100b PMID:19910580; IPI with S100a1 PMID:19910580; IPI with Hmgb1 PMID:7592757
- Ago2: enables, IPI with Snd1 (occurs in type B pancreatic cell) PMID:24882364; IPI with UniProtKB:Q9R0N3 (occurs in type B pancreatic cell) PMID:24882364
- Agrn: enables, IPI with Atp1a3 PMID:16630822; IPI with UniProtKB:Q8VI56 PMID:18848351; IPI with UniProtKB:Q9QYP1 PMID:18957220; IPI with UniProtKB:P01137 PMID:20505824; 4 more
- Agtr1a: enables, IPI with UniProtKB:P01019 PMID:18202720; IPI with Htr2b PMID:19023134; IPI with UniProtKB:P21333 PMID:26460884
- Ahr: enables, IPI with Arnt PMID:11259609
- Aip: enables, IPI with Pde2a PMID:17329248
- Akap5: enables, IPI with Adcy8 PMID:20410303
- Akap6: enables, IPI with Ppp3cb PMID:19883655; IPI with UniProtKB:P48453 PMID:19883655
- Akap7: enables, IPI with Pln PMID:17901878
- Akap8: enables, IPI with UniProtKB:Q61656 PMID:11279182
- Akirin2: enables, IPI with UniProtKB:P31946 PMID:18460465
- Akt1 (AKT serine/threonine kinase 1): enables, IPI with Smad2 PMID:16362038; IPI with Smad3 PMID:16362038; IPI with Nfkb1 PMID:16642037; IPI with Pa2g4 PMID:16832058; 2 more
- Akt2: enables, IPI with UniProtKB:Q9UKG1 PMID:17848569
- Aldh2: enables, IPI with UniProtKB:Q02776 PMID:23403928
- Aldoa: enables, IPI with Ppm1e PMID:15680915
- Alpi: enables, IPI with UniProtKB:P15693 PMID:24076154
- Amigo1: enables, IPI with Amigo2 PMID:12629050; IPI with Amigo3 PMID:12629050; IPI with Amigo1 PMID:12629050
- Amigo2: enables, IPI with Amigo2 PMID:12843293; IPI with Amigo3 PMID:12843293; IPI with Amigo1 PMID:12843293
- Amigo3: enables, IPI with Amigo2 PMID:12629050; IPI with Amigo1 PMID:12629050
- Amot (angiomotin): enables, IPI with Nf2 PMID:21481793
- Amph: enables, IPI with Dnm2 PMID:16325581; IPI with Dnm1 PMID:17437541; IPI with UniProtKB:Q9CR95 PMID:17762867; IPI with UniProtKB:Q9CR95 PMID:24130457; 4 more
- Amy2a3: enables, IPI with Mta1 PMID:10933808
- Ank3: enables, IPI with Pkp2 PMID:21617128; IPI with Gja1 PMID:21617128; IPI with UniProtKB:E9PX29 PMID:32353364; IPI with Prickle2 PMID:36083912
- Ankrd1: enables, IPI with UniProtKB:Q5VU43-11 PMID:21569246
- Anks6: enables, IPI with UniProtKB:Q9CZK6 PMID:25671767; IPI with UniProtKB:Q9CZK6 PMID:26188091; IPI with UniProtKB:Q9CZK6 PMID:26327442
- Anp32b: enables, IPI with UniProtKB:Q9R0N3 (occurs in type B pancreatic cell) PMID:24882364
- Ap2a2: enables, IPI with Syt1 PMID:11502761; IPI with UniProtKB:P62743, UniProtKB:P63010, Ap2m1 PMID:12086608; IPI with Abcb11 PMID:22262466; IPI with Syt1 PMID:9830048
- Ap2b1 (adaptor related protein complex 2 subunit beta 1): enables, IPI with UniProtKB:Q61548 PMID:10428863
- Ap2m1: enables, IPI with UniProtKB:P18484, UniProtKB:P62743, UniProtKB:P63010 PMID:12086608; IPI with Gria2 PMID:17289840; IPI with UniProtKB:P63010 PMID:20603002; IPI with UniProtKB:Q60838 PMID:20947020; 6 more
- Ap3d1: enables, IPI with UniProtKB:D3ZVH6 PMID:24210660
- Ap3m1: enables, IPI with Dtnbp1 PMID:19428785
- Apaf1: enables, IPI with UniProtKB:O00291 PMID:16979168
- Apba1: enables, IPI with Stx1a PMID:16763567; IPI with Stx1a PMID:9395480; IPI with Stxbp1 PMID:9395480
- Apba2 (amyloid beta precursor protein binding family A member 2): enables, IPI with Tamalin PMID:12586822; IPI with UniProtKB:P05067 PMID:22730553; IPI with Stxbp1 PMID:9395480
- Apbb1: enables, IPI with Rasd1 PMID:18922798; IPI with Kat5 PMID:19282473; IPI with Tshz3 PMID:19343227
- Apc: enables, IPI with Dlg4 PMID:9786987
- Apoa1 (apolipoprotein A1): enables, IPI with Apob PMID:18391222
- Apob (apolipoprotein B): enables, IPI with Apoa1 PMID:18391222
- Apobec1: enables, IPI with A1cf PMID:10781591
- Aqp4: enables, IPI with Trpv4 PMID:21262839; IPI with UniProtKB:Q9HBA0 PMID:21262839
- Ar: enables, IPI with Sra1 PMID:12350225; IPI with UniProtKB:P21675 PMID:20181722; IPI with UniProtKB:P21675 (has input UniProtKB:P10275) PMID:20181722
- Arc: enables, IPI with UniProtKB:P49768-PRO_0000025591 PMID:22036569; IPI with Camk2b (occurs in dendritic spine) PMID:22579289
- Arfgap1: enables, IPI with UniProtKB:Q5S007 (occurs in mitochondrial membrane; occurs in cytoplasm; occurs in Golgi-associated vesicle membrane; occurs in cytosol; occurs in Golgi membrane) PMID:22363216
- Arfgef1: enables, IPI with UniProtKB:Q63358 PMID:15644318
- Arfgef2: enables, IPI with Gabrb3 PMID:15198677
- Arg2: enables, IPI with Nos1 PMID:16537391
- Arhgap27: enables, IPI with Sh3kbp1 PMID:15147912
- Arhgdia (Rho GDP dissociation inhibitor alpha): enables, IPI with Rac1 PMID:20696765; IPI with Kank2 PMID:25961457
- Arhgef11: enables, IPI with UniProtKB:P27601 PMID:18940608
- Arhgef15: enables, IPI with Epha4 PMID:12775584
- Arhgef2: enables, IPI with Gria1 PMID:19208802
- Arhgef7: enables, IPI with Git1 PMID:12473661; IPI with UniProtKB:Q13191-1 PMID:16228008; IPI with UniProtKB:Q13177 PMID:16527308; IPI with Slc9a3 PMID:20080968; 2 more
- Arhgef9: enables, IPI with Gphn PMID:16616186
- Arl2: enables, IPI with Unc119 PMID:12527357
- Arl6ip5: enables, IPI with Rtn2 PMID:18096700
- Arnt: enables, IPI with UniProtKB:P41738 PMID:11259609
- Arpc2: enables, IPI with Coro1b PMID:22619279; IPI with UniProtKB:Q9BR76 PMID:22619279
- Arrb1: enables, IPI with Raf1 (occurs in plasma membrane) PMID:10725339; IPI with UniProtKB:P55085 (occurs in endosome; occurs in plasma membrane) PMID:10725339; IPI with UniProtKB:P53667 PMID:17500066; IPI with UniProtKB:Q96GD0 PMID:17500066; 1 more
- Arrb2 (arrestin, beta 2): enables, IPI with UniProtKB:Q2NL51 PMID:16051150; IPI with UniProtKB:Q9WV60 PMID:16051150; IPI with UniProtKB:P53667 PMID:17500066; IPI with UniProtKB:Q00987 PMID:17984062; 2 more
- Asap1: enables, IPI with Ptk2b PMID:12771146
- Asic3: enables, IPI with UniProtKB:Q63ZW7-3 PMID:11872753; IPI with Nherf2 PMID:16234233; IPI with Nherf1 PMID:16234233; IPI with UniProtKB:D4A100 PMID:17167420; 1 more
- Atad1: enables, IPI with Gria2 PMID:21496646
- Atf6: enables, IPI with UniProtKB:E9PT53 PMID:20160352
- Atic: enables, IPI with UniProtKB:P15127-PRO_0000016698 (occurs in endosome; occurs in cytosol; occurs in plasma membrane) PMID:25687571
- Atl1 (atlastin GTPase 1): enables, IPI with UniProtKB:Q60870 PMID:19665976; IPI with UniProtKB:Q9ES97 PMID:19665976; IPI with Rtn4 PMID:19665976; IPI with UniProtKB:Q9NQC3 PMID:19665976; 1 more
- Atn1: enables, IPI with Fat1 PMID:19131340
- Atp12a: enables, IPI with Atp1b1 PMID:14749213; IPI with Atp1b3 PMID:9950762
- Atp1a3: enables, IPI with Agrn PMID:16630822
- Atp1b1: enables, IPI with UniProtKB:P54708 PMID:14749213
- Atp1b3: enables, IPI with UniProtKB:P54708 PMID:9950762
- Atp1b4 (ATPase Na+/K+ transporting family member beta 4): enables, IPI with UniProtKB:D4A8G7 PMID:17592128; IPI with Tor1aip1 PMID:17592128
- Atp2a1: enables, IPI with UniProtKB:O70360 PMID:9295312; IPI with Irs1 PMID:9295312
- Atp2a2: enables, IPI with UniProtKB:Q9EQU3 (occurs in sarcoplasmic reticulum; occurs in endoplasmic reticulum) PMID:24610369
- Atp5f1a: enables, IPI with Abcb7 PMID:31511561
- Axin1: enables, IPI with Dvl3 PMID:10330181; IPI with UniProtKB:O14640 PMID:10330181; IPI with UniProtKB:O14640 (occurs in cytoplasm) PMID:10330181; IPI with UniProtKB:Q92997 PMID:10330181; 10 more
- B3gat1: enables, IPI with UniProtKB:Q9NR31 PMID:19181664
- Bad: enables, IPI with Nol3 PMID:17998337
- Bag1: enables, IPI with Esr1 PMID:21808025
- Bag5: enables, IPI with UniProtKB:Q9UNE7 PMID:21358815
- Bag6: enables, IPI with Eipr1 PMID:27191843
- Baiap2 (BAR/IMD domain containing adaptor protein 2): enables, IPI with Lin7b PMID:14596909
- Bax: enables, IPI with UniProtKB:O60936 PMID:15004034; IPI with Hspd1 PMID:16579988; IPI with Nol3 PMID:16639714
- Bbc3 (Bcl-2 binding component 3): enables, IPI with Nol3 PMID:17998337
- Bcar1: enables, IPI with Bcar3 PMID:24216110; IPI with UniProtKB:P18031 PMID:8940134; IPI with Ptpn1 PMID:8940134
- Bcar3: enables, IPI with Bcar1 PMID:24216110
- Bcas1: enables, IPI with Dynll1 PMID:16133941; IPI with Dynll2 PMID:16133941
- Bcl10: enables, ISS; ISS (part of lipopolysaccharide-mediated signaling pathway)
- Bcl2 (BCL2, apoptosis regulator): enables, IPI with Egln3 PMID:20849813; IPI with Becn1 PMID:27031958
- Bcl2l1: enables, IPI with Mff PMID:23792689
- Bcl2l11: enables, IPI with UniProtKB:Q9C040 PMID:21478148
- Bcr: enables, IPI with Dlg4 PMID:20962234
- Becn1: enables, IPI with Bcl2 PMID:27031958
- Begain: enables, IPI with Dlg4 PMID:12097487; IPI with Dlg4 PMID:9756850
- Bex1: enables, IPI with Ngfr PMID:16498402
- Bin1: enables, IPI with UniProtKB:Q9CR95 PMID:17762867; IPI with UniProtKB:Q9CR95 PMID:24130457; IPI with Sh3gl2, Dnm1 PMID:9341169; IPI with Amph PMID:9348539; 1 more
- Blzf1 (basic leucine zipper nuclear factor 1): enables, IPI with UniProtKB:Q9R064 (occurs in Golgi membrane) PMID:11739401; IPI with UniProtKB:Q9R064 (occurs in Golgi membrane) PMID:11739402
- Bok: enables, IPI with Mcl1 PMID:9356461
- Brsk1: enables, IPI with Rims1 PMID:16630837
- Bsg: enables, IPI with UniProtKB:O15427 PMID:10921872; IPI with UniProtKB:P53985 PMID:10921872; IPI with Slc16a1 PMID:11719518
- Bsn: enables, IPI with Dao PMID:21700703; IPI with Siah1 PMID:23403927
- Bst2: enables, IPI with UniProtKB:Q17R89 PMID:19273615
- Btg2: enables, IPI with Pick1 PMID:11237868
- C1qbp (complement C1q binding protein): enables, IPI with UniProtKB:P18841 PMID:10409668
- Cabp1 (calcium binding protein 1): enables, IPI with Cacna1c PMID:15140941
- Cacna1a: enables, IPI with UniProtKB:Q9NZU7 PMID:15980432; IPI with Camk2a PMID:18162541; IPI with Rims1 PMID:21241895; IPI with UniProtKB:P35922 PMID:24709664
- Cacna1b: enables, IPI with UniProtKB:P58917 PMID:10938268; IPI with Syt1 PMID:9830048
- Cacna1c: enables, IPI with Cabp1 PMID:15140941; IPI with Cacnb3 PMID:15170217; IPI with Src PMID:16352297; IPI with Ppp3ca PMID:19478199
- Cacna1d: enables, IPI with Gabbr2 PMID:20627102; IPI with Shank2 PMID:30058071
- Cacna2d1: enables, IPI with UniProtKB:P35442 PMID:19818485
- Cacnb1 (calcium voltage-gated channel auxiliary subunit beta 1): enables, IPI with UniProtKB:Q05152 PMID:16049174; IPI with UniProtKB:Q66L44 PMID:24751537
- Cacnb2: enables, IPI with UniProtKB:Q66L44 PMID:24751537
- Cacnb3: enables, IPI with Cacna1c PMID:15170217; IPI with UniProtKB:Q05152 PMID:16049174; IPI with UniProtKB:P55040 PMID:20679232; IPI with UniProtKB:Q66L44 PMID:24751537
- Cacnb4: enables, IPI with UniProtKB:P63058 PMID:22892567; IPI with UniProtKB:Q91V89 PMID:22892567
- Cacng2: enables, IPI with Dlg4 PMID:12359873; IPI with Gria1 PMID:19208802; IPI with Gria1 PMID:19805317; IPI with Gria1 PMID:20805473; 6 more
- Cacng5: enables, IPI with Gria1 PMID:18817736; IPI with Gria2 PMID:18817736; IPI with Gria3 PMID:18817736; IPI with Gria4 PMID:18817736; 3 more
- Cacng8: enables, IPI with Ppp3ca (occurs in postsynaptic membrane) PMID:24418105; IPI with UniProtKB:Q08209 PMID:24418105
- Cadm1: enables, IPI with Mpp2 PMID:27756895
- Cadps: enables, IPI with Stx1a PMID:19805029
- Calm1: enables, IPI with Grm7 PMID:12021391
- Calm2: enables, IPI with Grm7 PMID:12021391
- Calm3: enables, IPI with Grm7 PMID:12021391
- Calr: enables, IPI with UniProtKB:P30101 PMID:22665516
- Camk1: enables, IPI with Sik1 PMID:17939993
- Camk2a: enables, IPI with Lrrc7 PMID:16120608; IPI with Cacna1a PMID:18162541; IPI with UniProtKB:P62195 PMID:20178748; IPI with Chrm3 PMID:20461055; 4 more
- Camk2b: enables, IPI with UniProtKB:P60709 PMID:17404223; IPI with UniProtKB:P62195 PMID:20178748; IPI with Arc (occurs in dendritic spine) PMID:22579289
- Capn1: enables, IPI with UniProtKB:Q8NE35 PMID:22711986
- Capn10: enables, IPI with Snap25 PMID:15471947
- Capn2: enables, IPI with Capns1 PMID:15476820; IPI with Cast PMID:17543955; IPI with UniProtKB:G5EFH4 PMID:17889653; IPI with Cast PMID:19020622; 3 more
- Capns1: enables, IPI with Capn2 PMID:15476820; IPI with Capn2 PMID:19020622; IPI with Capn2 PMID:19020623
- Capzb: enables, IPI with Mtpn (occurs in dendrite) PMID:15845376
- Cask (calcium/calmodulin dependent serine protein kinase): enables, IPI with Caskin1 PMID:12040031; IPI with UniProtKB:O94868 PMID:14627983; IPI with Nphs1 PMID:15994232
- Caskin1: enables, IPI with Cask PMID:12040031; IPI with UniProtKB:Q9NYB9 PMID:19523119
- Casp12: enables, IPI with UniProtKB:O95786 (occurs in cytoplasm) PMID:20818395
- Casp2: enables, IPI with Nol3 PMID:16639714
- Casp8: enables, IPI with Nol3 PMID:12191471; IPI with Fadd PMID:19001025
- Cast: enables, IPI with Capn2 PMID:17543955; IPI with Capn2 PMID:19020622; IPI with Capn2 PMID:19020623
- Cav1 (caveolin 1): enables, IPI with Lrp2 (occurs in choroid plexus epithelial cell) PMID:16306401; IPI with UniProtKB:Q9QXA6 PMID:16358225; IPI with Gja1 PMID:18162583; IPI with Cav2 PMID:18162583
- Cav2: enables, IPI with UniProtKB:P41350 PMID:18162583
- Cavin2: enables, IPI with Prkca PMID:9566962
- Cavin4: enables, IPI with Mapk3, Mapk1 PMID:24567387
- Cbr1: enables, IPI with UniProtKB:Q9R0N3 (occurs in type B pancreatic cell) PMID:24882364
- Cbr1l1: enables, IPI with UniProtKB:Q9R0N3 (occurs in type B pancreatic cell) PMID:24882364
- Cbr1l2: enables, IPI with UniProtKB:Q9R0N3 (occurs in type B pancreatic cell) PMID:24882364
- Ccdc141: enables, IPI with UniProtKB:Q9Z2V5 PMID:27737934
- Ccn5: enables, IPI with Itgb3 PMID:24488697
- Ccne1: enables, IPI with Skp1 PMID:18356301
- Ccnl1: enables, IPI with Cdk12 PMID:16537916
- Ccnl2: enables, IPI with Cdk12 PMID:16537916
- Cd63: enables, IPI with UniProtKB:Q03348 PMID:18211905; IPI with Src PMID:18211905
- Cd81: enables, IPI with Ptgfrn PMID:11278880
- Cd9: enables, IPI with Ptgfrn PMID:11278880
- Cdc20: enables, IPI with UniProtKB:Q9UBN7 PMID:19167333
- Cdc37: enables, IPI with UniProtKB:P0C865 PMID:23428871
- Cdc42: enables, IPI with Vamp2 PMID:15537656; IPI with UniProtKB:Q9UQB8 PMID:18448434
- Cdc42bpa: enables, IPI with Lurap1 PMID:18854160; IPI with Fam89b PMID:25107909
- Cdc42bpb: enables, IPI with Lurap1 PMID:18854160; IPI with Fam89b PMID:25107909
- Cdc5l: enables, IPI with Prpf19 PMID:16352598
- Cdc6: enables, IPI with Skp1 PMID:18356301
- Cdh1: enables, IPI with Rab8b PMID:12639940
- Cdh2: enables, IPI with Cdk5r1 PMID:10753743
- Cdk1: enables, IPI with Golga2 PMID:9753325; IPI with Rgcc PMID:9756947
- Cdk5: enables, IPI with Cdk5r1 PMID:17036052; IPI with Cdk5r1 PMID:17341134; IPI with Ntrk3 PMID:17341134; IPI with UniProtKB:Q16620 PMID:17341134; 3 more
- Cdk5r1: enables, IPI with Ctnnb1 PMID:10753743; IPI with Cdh2 PMID:10753743; IPI with Cdk5 PMID:17036052; IPI with Cdk5 PMID:17341134; 2 more
- Cdkn1b: enables, IPI with UniProtKB:P03255 PMID:9675118; IPI with UniProtKB:P03259 PMID:9675118
- Cdon: enables, IPI with UniProtKB:P00519 PMID:19470755; IPI with UniProtKB:Q01721 PMID:21802063; IPI with UniProtKB:Q13635 PMID:21802063; IPI with UniProtKB:Q9BWV1 PMID:21802063
- Ceacam1: enables, IPI with UniProtKB:P29353 PMID:11694516; IPI with Fasn PMID:16054098; IPI with UniProtKB:P29351 PMID:19948503; IPI with UniProtKB:P35235 PMID:19948503
- Cebpa: enables, IPI with Cebpb PMID:1377818; IPI with Cebpg PMID:1377818; IPI with UniProtKB:P17480 PMID:20075868; IPI with UniProtKB:Q15573 PMID:20075868
- Cebpb (CCAAT/enhancer binding protein beta): enables, IPI with Cebpa PMID:1377818; IPI with Cebpg PMID:1377818
- Cebpg (CCAAT/enhancer binding protein gamma): enables, IPI with Cebpa PMID:1377818; IPI with Cebpb PMID:1377818
- Cfl1: enables, IPI with Cttn PMID:19704022; IPI with UniProtKB:P54686 PMID:20668166
- Chd8: enables, IPI with UniProtKB:O35344 PMID:11744694
- Chm: enables, IPI with Rab7a PMID:15186776
- Chp1: enables, IPI with Kif1b PMID:12204119; IPI with Stk17b PMID:12966074; IPI with Stk17b (occurs in nucleus) PMID:12966074; IPI with Gapdh PMID:15312048; 3 more
- Chp2: enables, IPI with Slc9a1 PMID:12576672; IPI with Slc9a3 PMID:12576672
- Chrm3: enables, IPI with Camk2a PMID:20461055
- Chrm4: enables, IPI with Camk2a PMID:20461055
- Chrna4: enables, IPI with Chrnb2 PMID:20566638; IPI with Chrnb4 PMID:20566638; IPI with UniProtKB:P20420 PMID:20566638
- Chrna5: enables, IPI with Chrna4 PMID:20566638
- Chrna7: enables, IPI with UniProtKB:P60615 PMID:10627589; IPI with UniProtKB:P05067-PRO_0000000092 PMID:10681545; IPI with UniProtKB:Q7Z2K8 PMID:24350810; IPI with UniProtKB:P05067-PRO_0000000092 PMID:27460145
- Chrnb2: enables, IPI with Chrna4 PMID:20566638
- Chrnb4: enables, IPI with Chrna4 PMID:20566638
- Cib1: enables, IPI with Plk3 PMID:10523297; IPI with Plk2 PMID:10523297
- Clec4d: enables, IPI with Clec4e PMID:23921530
- Clec4e: enables, IPI with Fcer1g, Clec4d PMID:23921530
- Clip1: enables, IPI with UniProtKB:Q7Z460 (occurs in cytoplasmic microtubule) PMID:11290329; IPI with UniProtKB:P67870 PMID:20664522; IPI with UniProtKB:Q14203 PMID:26972003
- Clip2: enables, IPI with UniProtKB:O75122 PMID:11290329; IPI with UniProtKB:Q7Z460 PMID:11290329; IPI with UniProtKB:Q80TV8 PMID:11290329
- Clta: enables, IPI with UniProtKB:P49418 PMID:17762867; IPI with Bcl2l1 PMID:23792689
- Cltc: enables, IPI with UniProtKB:Q61548 PMID:11102472; IPI with UniProtKB:Q01968 PMID:19536138
- Clu: enables, IPI with UniProtKB:B0R5N9 PMID:11570883
- Cnih2 (cornichon family AMPA receptor auxiliary protein 2): enables, IPI with Gria1 PMID:20805473
- Cnksr2: enables, IPI with Dlg4 PMID:12390249; IPI with Lrrc7 PMID:12390249; IPI with UniProtKB:Q96NW7 PMID:12390249
- Cnot9: enables, IPI with UniProtKB:G3V893 PMID:18180299
- Cnr1: enables, IPI with Adora2a PMID:17356572; IPI with Cnrip1 PMID:17895407
- Cnrip1: enables, IDA (has input Cnrip1) PMID:17895407
- Cntn1: enables, IPI with Cntnap1 PMID:12963709
- Cntnap1: enables, IPI with Cntn1 PMID:12963709
- Cobl: enables, IPI with Pacsin1 PMID:21725280; IPI with Pacsin1 PMID:26334624
- Col1a1: enables, IPI with UniProtKB:Q9UBG0 PMID:26481812
- Comp: enables, IPI with Itga7 PMID:20019333
- Copb1: enables, IPI with UniProtKB:Q9EQC5 PMID:18556652; IPI with UniProtKB:P53619 PMID:8858162
- Copb2: enables, IPI with UniProtKB:Q9EQC5 PMID:18556652
- Cops2: enables, IPI with UniProtKB:Q9EQ80 PMID:12522100
- Cops4: enables, IPI with Ston2 PMID:21102408
- Cox4i1: enables, IPI with Abcb7 PMID:31511561
- Crbn: enables, IPI with UniProtKB:O54822 PMID:19166841
- Creb1: enables, IPI with UniProtKB:B7SBD2 PMID:19196971
- Crebbp: enables, IPI with UniProtKB:B7SBD2 PMID:19196971
- Crhr1: enables, IPI with Ucn PMID:24290358
- Crk: enables, IPI with UniProtKB:P18031 PMID:12023880; IPI with UniProtKB:P18031 PMID:8940134
- Cryaa: enables, IPI with UniProtKB:P07320 PMID:22289178
- Cryab: enables, IPI with UniProtKB:Q9WVJ5 PMID:19071118
- Csk: enables, IPI with Prag1 PMID:21873224; IPI with Prag1 PMID:27116701
- Csnk1d: enables, IPI with UniProtKB:Q00987 PMID:20708156
- Cspg5: enables, IPI with UniProtKB:P12025 PMID:16901907
- Csrp2: enables, IPI with UniProtKB:Q3TKT4 PMID:17185421
- Csrp3: enables, IPI with UniProtKB:P10085 PMID:10751147; IPI with UniProtKB:P11277 PMID:10751147; IPI with UniProtKB:P10085 PMID:9234731
- Cstb (cystatin B): enables, IPI with Mrfap1 PMID:1239805; IPI with UniProtKB:P00441 PMID:24234043
- Ctbp1: enables, IPI with UniProtKB:O75362 PMID:16940172; IPI with UniProtKB:O88778 PMID:25652077; IPI with Pclo PMID:25652077
- Ctnnb1: enables, IPI with Axin1 PMID:10330181; IPI with Cdk5r1 PMID:10753743; IPI with Fat1 PMID:16682528; IPI with UniProtKB:P49841 PMID:9482734
- Ctnnd2: enables, IPI with Pdzd2 PMID:10896674
- Cttn (cortactin): enables, IPI with Dnm3 PMID:15741233; IPI with Dnm2 PMID:19605363; IPI with Cfl1 PMID:19704022; IPI with Dnm2 PMID:19995918; 1 more
- Cubn: enables, IPI with Mb PMID:12724130
- Cul3: enables, IPI with Klhl17 PMID:17062563
- Cxxc4: enables, IPI with UniProtKB:O14640 (occurs in cytoplasm) PMID:11113207
- Cyp1a1: enables, IPI with Tomm40 PMID:19401463
- Dab2: enables, IPI with Lrp2 PMID:10769163; IPI with UniProtKB:P52800 PMID:23354168
- Dao: enables, IPI with UniProtKB:O88778 PMID:21700703
- Dapk3: enables, IPI with Pawr (occurs in actin filament) PMID:10602480
- Dars1: enables, IPI with Eipr1 PMID:27191843
- Dbn1: enables, IPI with Pten PMID:23940795; IPI with Zmynd8 (occurs in cytoplasm; occurs in dendritic spine; occurs in nucleoplasm) PMID:24117785; IPI with Gja1 PMID:27280719
- Dcc: enables, IPI with Agap2 PMID:18469807; IPI with UniProtKB:Q9ERC8 PMID:18585357; IPI with UniProtKB:P46777 PMID:20434207; IPI with Mapk1 PMID:21070949; 4 more
- Ddn: enables, IPI with Actn1 PMID:16464232
- Dffb: enables, IPI with Nfkb1 PMID:16642037
- Dgki: enables, IPI with Dlg4 PMID:21119615; IPI with Dlg1 PMID:21119615; IPI with Dlg2 PMID:21119615
- Dgkz: enables, IPI with Pip5k1a PMID:15157668; IPI with Dlg4 PMID:19229292; IPI with Dlg1 PMID:19229292; IPI with Dlg3 PMID:19229292; 1 more
- Dhx30 (DExH-box helicase 30): enables, IPI with UniProtKB:Q7Z2W4 PMID:21204022; IPI with UniProtKB:Q8K3Y6 PMID:21204022
- Disc1: enables, IPI with Ndel1 PMID:17035248; IPI with Zfp365 PMID:17389905
- Dkc1: enables, IPI with Nop10 PMID:16618814; IPI with UniProtKB:Q96HR8 PMID:16618814
- Dlg1: enables, IPI with UniProtKB:P23634-6 PMID:11274188; IPI with UniProtKB:Q01814-1 PMID:11274188; IPI with Grik2 PMID:1127911; IPI with Ezr PMID:11726633; 18 more
- Dlg2: enables, IPI with UniProtKB:P23634-6 PMID:11274188; IPI with UniProtKB:Q01814-1 PMID:11274188; IPI with UniProtKB:O60333-3 PMID:12097473; IPI with Dgkz PMID:19229292; 3 more
- Dlg3: enables, IPI with UniProtKB:P23634-6 PMID:11274188; IPI with UniProtKB:O15399 PMID:11937501; IPI with UniProtKB:P22459 PMID:11937501; IPI with UniProtKB:Q05586-2 PMID:11937501; 13 more
- Dlg4: enables, IPI with Grin2a PMID:10336672; IPI with Dlgap1 (occurs in plasma membrane) PMID:10433268; IPI with Shank1 PMID:10433268; IPI with UniProtKB:Q64151 PMID:11134026; 78 more
- Dlgap1 (DLG associated protein 1): enables, IPI with Dlg4 (occurs in plasma membrane) PMID:10433268; IPI with Shank1 PMID:10433268; IPI with Shank1 PMID:10488079; IPI with Dlg4 (occurs in plasma membrane) PMID:11178875; 6 more
- Dlgap2: enables, IPI with Dlg4 PMID:9115257
- Dlgap3: enables, IPI with Tamalin PMID:12586822
- Dlk1: enables, IPI with Sh3rf2 PMID:22128169
- Dll1: enables, IPI with Epn1 PMID:22658936
- Dmd: enables, IPI with Dtnb PMID:10545507; IPI with Krt8 PMID:15247274; IPI with Krt19 PMID:15247274
- Dnaaf4: enables, IPI with Esr1 PMID:19423554; IPI with Esr2 PMID:19423554
- Dnai1: enables, IPI with UniProtKB:P37840 PMID:16176937
- Dnm1: enables, IPI with Shank1 PMID:11583995; IPI with Mob4 PMID:11872741; IPI with UniProtKB:Q6TXD4 PMID:14506234; IPI with Plcg1 PMID:15252117; 17 more
